Organism: Homo sapiens
Source: ChEA3 tissue library, all tissues
Content: genes co-expressed with the factor in samples of this tissue

Co-expressed genes (300):
PLIN1, TRARG1, LEP, MEOX2, CIDEC, GPD1, GPIHBP1, AQP7, LIPE, SEMA3G, ADIPOQ, CD300LG, CHRDL1, C14orf180, BTNL9, LA16C-17H1.3, SCN4B, PLIN4, ADIRF, ECM2, PCOLCE2, PNPLA2, PARD3, CIDEA, CCL14,
GPAM, NPR1, FP325317.1, AOC3, KCNIP2, DGAT2, DEFB132, GYG2, SIX1, SORBS1, LPL, PKDCC, G0S2, HSPA12B, AC009487.6, THRSP, AGPAT2, GSN, RBP7, FABP4, PALMD, AC009336.19, MGAT4EP, ITGA7, FZD4,
CLEC3B, RP5-1052I5.2, ADH1B, HSPB6, DPT, PLAC9, FHL1, RAMP3, HOXD10, RETSAT, DKK2, ADRA2A, BOK, HRCT1, TNMD, EGFL6, PPP1R1A, FMOD, ATP5F1AP7, PNMA5, ALDH2, TNS1, HOXD9, SOSTDC1, CFD,
TNS2, SAA1, ITIH5, FZD1, CD36, COL15A1, MCAM, RAPGEF3, RDH5, LRRC27, SYNPO, LGALS12, TSPAN9, SOD3, ANGPTL2, BOC, ACACB, ZCCHC24, SIK2, C1QTNF1, RPL39P38, CEBPA, PLAAT5, RPL36AP48, CDC50B,
RP11-367E12.4, CTAG2, SCARA5, VEGFB, IRX6, CCN5, AQP1, WNT11, SIX5, TIMP4, GHR, ARHGEF15, TNXB, HOXD4, RRAS, DDR2, NFATC4, MGLL, FBLN2, RAMP2, ADCY4, RP11-467L13.4, HOXD1, LIMS2, EMILIN3,
MYZAP, PFKFB1, OLFML1, RHOQ, POU4F2, CRTAP, MYO1C, TMEM37, EGFLAM, VKORC1L1, KANK4, LTBP4, SERPINF1, ADCY6, AGTR1, WIF1, ECEL1, SLC7A10, AIFM2, PALM2AKAP2, RARRES2, RASIP1, MTARC1, RPL13, FEZF2,
MRAS, LAMB2, PC, RAB28P5, MAPK11, EPHA5, RP11-419C5.2, HSPB2-C11orf52, SLIT3, SMOC2, FITM1, RPL17P1, CALB2, GPX4, HSPB7, ARL13B, HOXC10, NOTCH4, SIX3, FMO2, CCDC69, AVPR2, TMTC2, SNCG, PPARG,
EPAS1, VWF, COL5A2, ABLIM3, PALM, PGM1, SLC19A3, ACOT2, SOX18, ACO1, RP11-715I4.1, LRRC37A5P, PRKACA, RP13-650G11.1, SGCG, ANXA1, PHLDB1, LDHD, ANXA6, EHD2, HSPB2, OSR1, ARHGEF40, KLB, COQ8A,
EFNB1, NEURL1B, AC255361.1, EDNRA, FXYD1, ADAMTS10, MYL9, PDE2A, NHERF2, ACADVL, AL513122.2, CDKN2C, CYB5R3, PDZD2, LAMA4, AC005229.5, BTBD6, DMPK, STBD1, ECHDC3, KLHL31, MRAP, MMRN2, KIF1C, ST6GALNAC6,
HOXD3, AMOTL1, ABCA8, ADAMTS15, CYGB, CTIF, HSPA12A, GPR146, HTRA3, COX20P1, CILP, EMP1, HOXC12, MYOZ2, SCN4A, MAOB, OGDH, LZTS2, ADAMTSL1, CKMT2, PI16, CMA1, SRL, TLN2, CASQ2,
ISLR, TMEM132C, ADGRA2, ANGPTL8, NFE2L1, EBF2, GAS1, HSPB3, PLPP1, MXD4, AC013461.1, PRELP, RPS24, PRDX6, COL14A1, S100A1, VTI1BP2, TEX38, ATOH8, F8, RP11-61F5.1, PRKD3, TGFB2, NR2F2, CLMP,
ROBO4, ACSL1, ORMDL3, CD248, PCDHGB1, RP11-172F4.2, HRC, CSRP3, FSTL3, SLC2A4RG, PTGER3, CRYAB, OBSCN, REEP2, CD151, EPHX1, TCAP, TLE1, CD81, AKR1C2, DOCK6, MYPN, TBX2, ROR2, PTH1R

Transcription factor: MEOX1 (mesenchyme homeobox 1)
